Organism: Homo sapiens
Source: Orphanet rare diseases and associated genes

Associated genes (11):
- ARID1A (AT-rich interaction domain 1A): disease-causing germline mutation(s), PMID:23556151
- ARID1B (AT-rich interaction domain 1B): disease-causing germline mutation(s), PMID:23556151
- ARID2 (AT-rich interaction domain 2): disease-causing germline mutation(s) (loss of function), PMID:28124119
- DPF2 (double PHD fingers 2): disease-causing germline mutation(s), PMID:29429572
- SMARCA4 (SWI/SNF related BAF chromatin remodeling complex subunit ATPase 4): disease-causing germline mutation(s), PMID:23556151
- SMARCB1 (SWI/SNF related BAF chromatin remodeling complex subunit B1): disease-causing germline mutation(s), PMID:23556151
- SMARCC2 (SWI/SNF related BAF chromatin remodeling complex subunit C2): disease-causing germline mutation(s), PMID:30580808
- SMARCD1 (SWI/SNF related BAF chromatin remodeling complex subunit D1): disease-causing germline mutation(s), PMID:30879640
- SMARCE1 (SWI/SNF related BAF chromatin remodeling complex subunit E1): disease-causing germline mutation(s), PMID:23556151 PMID:23906836 PMID:23929686
- SOX11 (SRY-box transcription factor 11): disease-causing germline mutation(s), PMID:24886874
- SOX4 (SRY-box transcription factor 4): disease-causing germline mutation(s), PMID:30661722

Disease: Coffin-Siris syndrome
A rare genetic syndromic intellectual disability of broad phenotypic range characterized by developmental delay and variable clinical features which most commonly, but not consistently, include aplasia or hypoplasia of the distal phalanx or nail of the fifth digit, and coarse facial features.
Identifier: ORPHA:1465
Parent terms: is a Syndromic craniosynostosis; is a Multiple congenital anomalies/dysmorphic syndrome-intellectual disability; is a Genetic multiple congenital anomalies/dysmorphic syndrome-intellectual disability; is a Dysostosis with brachydactyly with extraskeletal manifestations
